Organism: Homo sapiens
Source: DIANA-TarBase v9

Targets supported by HITS-CLIP (84):
AFF4 ARHGAP5 ARRDC3 BLTP2 BRD7 BRWD3 BUB1 CAP1 CBX5 CDC123 CHMP2B CMBL DDX31 DHX40 DST DUSP12 EIF3A ENSG00000267120 ENSG00000272410 ENSG00000282278 ENSG00000290315 FIP1L1 FUBP3 GTF3A HEXIM1
HUWE1 KCNN3 KDM6B KIAA1549 KIF5B LPGAT1 MAP4K4 MAST4 MFF MLLT3 MXD1 NBEA NCOA3 NIN NUCKS1 NUMA1 NUP88 ODF2 PCDH19 PIK3C2B PKD2 PLCE1 PLEKHA5 PLEKHA6 PNN
PNRC2 PPP3CA PRPF19 PSD3 PTK2 PUM2 QRICH1 RALGAPB RBM25 RPS10 RPS10-NUDT3 RWDD4 SCUBE1 SET SF3B3 SH2B1 SOX11 SPEN SPTAN1 SRRM2 STK40 TATDN2 TBL1X TC2N TCERG1
TMPO TRIM33 TRIR TSLIG2 UBE2O VLDLR WDR20 ZNF362 ZNF740

Targets supported by HITS-CLIP, PAR-CLIP (2):
SETD5 TNRC6B

Targets supported by PAR-CLIP (115):
- ADK (adenosine kinase)
- ATP2A2 (ATPase sarcoplasmic/endoplasmic reticulum Ca2+ transporting 2)
- BAG6 (BAG cochaperone 6)
- CAMSAP2 (calmodulin regulated spectrin associated protein family member 2)
- CAPRIN1 (cell cycle associated protein 1)
- CCNT2 (cyclin T2)
- CDC73 (cell division cycle 73)
- CDK6 (cyclin dependent kinase 6)
- CHD4 (chromodomain helicase DNA binding protein 4)
- CIP2A (cellular inhibitor of PP2A)
- CLCN3 (Cl-/H+ antiporter 3)
- CLIC4 (CLIC family member 4)
- COMMD2 (COMM domain containing 2)
- COPS2 (COP9 signalosome subunit 2)
- CREB3L2 (cAMP responsive element binding protein 3 like 2)
- CS (citrate synthase)
- CSNK1G3 (casein kinase 1 gamma 3)
- DDX39B (DExD-box helicase 39B)
- DNAJC19 (DnaJ heat shock protein family (Hsp40) member C19)
- DUSP16 (dual specificity phosphatase 16)
- EEF1B2 (eukaryotic translation elongation factor 1 beta 2)
- EEF2 (eukaryotic translation elongation factor 2)
- EI24 (EI24 autophagy associated transmembrane protein)
- EIF3E (eukaryotic translation initiation factor 3 subunit E)
- EIF4A1 (eukaryotic translation initiation factor 4A1)
- EIF4A2 (eukaryotic translation initiation factor 4A2)
- EIF5 (eukaryotic translation initiation factor 5)
- EP300 (EP300 lysine acetyltransferase)
- EZR (ezrin)
- FAM76B (family with sequence similarity 76 member B)
- FBN1 (fibrillin 1)
- FBXO28 (F-box protein 28)
- FOXP1 (forkhead box P1)
- GAPVD1 (GTPase activating protein and VPS9 domains 1)
- GARS1 (glycyl-tRNA synthetase 1)
- H3-3B (H3.3 histone B)
- H4C14 (H4 clustered histone 14)
- HSD17B4 (hydroxysteroid 17-beta dehydrogenase 4)
- HSP90AB1 (heat shock protein 90 alpha family class B member 1)
- HSPH1 (heat shock protein family H (Hsp110) member 1)
- HYOU1 (hypoxia up-regulated 1)
- IQSEC1 (IQ motif and Sec7 domain ArfGEF 1)
- ISG20L2 (interferon stimulated exonuclease gene 20 like 2)
- KDM7A (lysine demethylase 7A)
- KHDRBS1 (KH RNA binding domain containing, signal transduction associated 1)
- KHSRP (KH-type splicing regulatory protein)
- KLHL28 (kelch like family member 28)
- KMT2D (lysine methyltransferase 2D)
- LGALSL (galectin like)
- LMNB1 (lamin B1)
- MAP1B (microtubule associated protein 1B)
- MARCHF6 (membrane associated ring-CH-type finger 6)
- MARS1 (methionyl-tRNA synthetase 1)
- MBNL2 (muscleblind like splicing regulator 2)
- MCL1 (MCL1 apoptosis regulator, BCL2 family member)
- MEAF6 (MYST/Esa1 associated factor 6)
- MFAP1 (microfibril associated protein 1)
- MRPL13 (mitochondrial ribosomal protein L13)
- MTF1 (metal regulatory transcription factor 1)
- MTPN (myotrophin)
- NRDE2 (NRDE-2, necessary for RNA interference, domain containing)
- NUFIP2 (nuclear FMR1 interacting protein 2)
- P4HB (prolyl 4-hydroxylase subunit beta)
- PA2G4 (proliferation-associated 2G4)
- PABPC1 (poly(A) binding protein cytoplasmic 1)
- PANK3 (pantothenate kinase 3)
- PRKDC (protein kinase, DNA-activated, catalytic subunit)
- PSAT1 (phosphoserine aminotransferase 1)
- PSMA5 (proteasome 20S subunit alpha 5)
- PTMA (prothymosin alpha)
- PTPMT1 (protein tyrosine phosphatase mitochondrial 1)
- QSER1 (glutamine and serine rich 1)
- RAD21 (RAD21 cohesin complex component)
- RC3H1 (ring finger and CCCH-type domains 1)
- RETREG2 (reticulophagy regulator family member 2)
- RNF114 (ring finger protein 114)
- RNF139 (ring finger protein 139)
- RNF146 (ring finger protein 146)
- RPL36 (ribosomal protein L36)
- RPL7L1 (ribosomal protein L7 like 1)
- RPS16 (ribosomal protein S16)
- RPS19 (ribosomal protein S19)
- RPS3 (ribosomal protein S3)
- RPS6 (ribosomal protein S6)
- RTF1 (RTF1 homolog, Paf1/RNA polymerase II complex component)
- SACK1D (scaffolding CK1 anchoring protein D)
- SDHB (succinate dehydrogenase complex iron sulfur subunit B)
- SEPTIN10 (septin 10)
- SF3B1 (splicing factor 3b subunit 1)
- SLC44A1 (solute carrier family 44 member 1)
- SLC71A2 (solute carrier family 71 member 2)
- SRSF2 (serine and arginine rich splicing factor 2)
- SRSF6 (serine and arginine rich splicing factor 6)
- STMN1 (stathmin 1)
- TAF15 (TATA-box binding protein associated factor 15)
- TMED2 (transmembrane p24 trafficking protein 2)
- TMEM167A (transmembrane protein 167A)
- TOMM5 (translocase of outer mitochondrial membrane 5)
- TRAP1 (TNF receptor associated protein 1)
- TWF1 (twinfilin actin binding protein 1)
- USP1 (ubiquitin specific peptidase 1)
- VARS1 (valyl-tRNA synthetase 1)
- VDAC1 (voltage dependent anion channel 1)
- VKORC1L1 (vitamin K epoxide reductase complex subunit 1L1)
- WASL (WASP like actin nucleation promoting factor)
- WDR26 (WD repeat domain 26)
- XRCC6 (X-ray repair cross complementing 6)
- YTHDF1 (YTH N6-methyladenosine RNA binding protein F1)
- YTHDF2 (YTH N6-methyladenosine RNA binding protein F2)
- ZBED6 (zinc finger BED-type containing 6)
- ZFX (zinc finger protein X-linked)
- ZNF460 (zinc finger protein 460)
- ZNF513 (zinc finger protein 513)
- ZNF518A (zinc finger protein 518A)
- ZZZ3 (zinc finger ZZ-type containing 3)

Targets supported by qCLASH (1):
- KMT2C (lysine methyltransferase 2C)

microRNA: hsa-miR-1468-5p
